adult-onset leukoencephalopathy without lacunae
Rattus norvegicus, Rat Genome Database disease ontology annotations

A leukodystrophy characterized by a diffuse vascular leukoencephalopathy without lacunar infarct and a hippocampal type of memory defect with onset in the sixth to seventh decade that has material basis in heterozygous mutation in the LAMB1 gene on chromosome 7q31.

Identifier: DOID:0070722
Synonyms: leukoencephalopathy without lacunae, adult-onset; LUCAO
Parent terms: is a autosomal dominant disease; is a leukodystrophy
Evidence codes: ISO sequence orthology

Genes annotated directly (1):
- Lamb1 (laminin subunit beta 1): ISO from OMIM; ISO from ClinVar PMID:25741868
